EGFR (epidermal growth factor receptor)
Homo sapiens, KEA3, Cheng.PPI library

Content: binding partners compiled by Cheng and colleagues

Interacting proteins (288):
ABL1, ABL2, ACTA1, ADRM1, AGTR1, AHNAK, AHSA1, AIP, AKAP12, ALCAM, ALDOA, AMH, ANKS1A, ANKS1B, ANXA1, AP2M1, APBA3, APBB1, APBB2, APBB3, APPL1, AR, AREG, ARF4, ARF6,
ARPC5, ATIC, ATP1A1, ATP1B1, ATP5F1C, BLK, BMX, BTC, CALM1, CAMK2A, CAMK2G, CAMLG, CASP1, CAV1, CAV2, CAV3, CAVIN1, CBL, CBLC, CBR1, CD44, CD59, CD82, CDC25A, CDH1,
CEACAM1, CEBPB, CEND1, CFL1, CISH, CLNK, CLTA, CLTCL1, CMTM8, CNTN2, COL9A3, CRK, CRKL, CSK, CSRP1, CTNNB1, CTNND1, CYTH2, DCN, DCTN2, DEGS1, DNAJC4, DOK2, DOK4, DOK5,
DOK6, DYNC1H1, EEF1G, EGF, ELF3, EPB41, EPHA2, EPPK1, EPS15, EPS8, ERBB2, ERBB3, ERBB4, EREG, ERRFI1, ESR1, EZR, FAS, FER, FES, FKBP4, FKBP8, FN1, GAB1, GABARAPL2,
GAPDH, GNAI2, GOT1, GPM6B, GRB10, GRB14, GRB2, GRB7, GRK2, GSN, H3-4, H3C1, HBEGF, HDAC6, HEXIM1, HGS, HOXC10, HSP90AA1, HSP90AB1, HSP90B1, HSPA1A, HSPA4, HTT, ICAM1, INPPL1,
IQGAP1, IRS1, IRS4, ITGA5, JAK2, KCTD9, KPNA1, KRT17, KRT18, KRT7, KRT8, LGALS3, LYN, MAP2K1, MAP3K12, MAP3K14, MAP4K1, MAPK1, MAPK8IP1, MAPK8IP2, MAST1, MATR3, MDH1, MEGF6, MET,
MGARP, MNMIP1, MOB4, MUC1, NCK1, NCK2, NDN, NHERF1, NUMB, NUMBL, OAZ1, OLFM1, PAK1, PDCD6IP, PDGFRB, PDK3, PIK3C2A, PIK3C2B, PIK3R1, PIK3R2, PIK3R3, PIN4, PITPNA, PKIA, PLCG1,
PLCH1, PLD1, PLD2, PLEC, PLSCR1, PNPLA2, PPP5C, PRCC, PRDX1, PRKACA, PRKAR1A, PRKAR1B, PRKCA, PRKCD, PRKD1, PSMA7, PSMD4, PTGDS, PTK2, PTK2B, PTK6, PTPN1, PTPN11, PTPN12, PTPN2,
PTPN6, PTPRB, PTPRC, PTPRJ, PTPRS, RAB3A, RAB7A, RABGEF1, RAP1GDS1, RASA1, RGS16, RIN1, RIN2, RIPK1, ROR1, RUSC2, S100A7, S100A9, SCAMP1, SEC13, SELENOP, SFN, SGSM2, SH2B1, SH2B3,
SH2D1A, SH2D2A, SH3BGRL, SH3BGRL3, SH3GL2, SH3KBP1, SHC1, SHC2, SHC3, SLA, SLC3A2, SLC5A1, SLC9D1, SNAP25, SNRPD2, SNX1, SNX2, SNX4, SNX6, SOCS1, SOCS3, SOCS5, SOCS7, SORBS2, SOS1,
SOS2, SPARCL1, SRC, STAM2, STAT1, STAT3, STAT5A, STAT5B, STIP1, STUB1, SYK, SYN1, TGFA, TJP1, TLN1, TLR2, TLR4, TNC, TNK2, TNS4, TOM1L1, TPI1, TPT1, TUBA1A, TUBA4A,
TXN, UBA52, UBE2V2, UCHL1, UROD, VAV1, VAV2, VAV3, XRCC6, YWHAQ, YWHAZ, ZAP70, ZPR1
